Gene set: Human orthopneumovirus fusion protein (gene: F)
Species: Homo sapiens
Database: Enrichr library Virus-Host PPI P-HIPSTer 2020
Set type: human proteins that interact, or are predicted to interact, with a virus or viral protein
Resource: http://phipster.org/

Genes (83):
- YWHAZ (tyrosine 3-monooxygenase/tryptophan 5-monooxygenase activation protein zeta)
- PABPC1 (poly(A) binding protein cytoplasmic 1)
- YWHAG (tyrosine 3-monooxygenase/tryptophan 5-monooxygenase activation protein gamma)
- FN1 (fibronectin 1)
- MDM2 (MDM2 proto-oncogene)
- LILRB1 (leukocyte immunoglobulin like receptor B1)
- GRID2 (glutamate ionotropic receptor delta type subunit 2)
- CD8A (CD8 subunit alpha)
- CD4 (CD4 molecule)
- CSNK2A1 (casein kinase 2 alpha 1)
- MPZL3 (myelin protein zero like 3)
- IGSF6 (immunoglobulin superfamily member 6)
- HSP90AA1 (heat shock protein 90 alpha family class A member 1)
- GRB2 (growth factor receptor bound protein 2)
- PNO1 (partner of NOB1 homolog)
- YWHAQ (tyrosine 3-monooxygenase/tryptophan 5-monooxygenase activation protein theta)
- STK25 (serine/threonine kinase 25)
- UBD (ubiquitin like modifier D)
- ELAVL1 (ELAV like RNA binding protein 1)
- LILRB2 (leukocyte immunoglobulin like receptor B2)
- ATP1A1 (ATPase Na+/K+ transporting subunit alpha 1)
- VARS1 (valyl-tRNA synthetase 1)
- DXO (decapping exoribonuclease)
- SIRPB2 (signal regulatory protein beta 2)
- IGSF8 (immunoglobulin superfamily member 8)
- Q6P2N6
- KDM4C (lysine demethylase 4C)
- EXD1 (exonuclease 3'-5' domain containing 1)
- KDM4A (lysine demethylase 4A)
- LATS2 (large tumor suppressor kinase 2)
- FDXACB1 (ferredoxin-fold anticodon binding domain containing 1)
- ATM (ATM serine/threonine kinase)
- FLAD1 (flavin adenine dinucleotide synthetase 1)
- GSK3B (glycogen synthase kinase 3 beta)
- VCAM1 (vascular cell adhesion molecule 1)
- ARHGEF4 (Rho guanine nucleotide exchange factor 4)
- YWHAB (tyrosine 3-monooxygenase/tryptophan 5-monooxygenase activation protein beta)
- CIDEA (cell death inducing DFFA like effector a)
- SRC (SRC proto-oncogene, non-receptor tyrosine kinase)
- HGS (hepatocyte growth factor-regulated tyrosine kinase substrate)
- STK17B (serine/threonine kinase 17b)
- SUMO2 (small ubiquitin like modifier 2)
- MAP2K1 (mitogen-activated protein kinase kinase 1)
- EP300 (EP300 lysine acetyltransferase)
- JAM3 (junctional adhesion molecule 3)
- NCBP3 (nuclear cap binding subunit 3)
- SQSTM1 (sequestosome 1)
- BRCA1 (BRCA1 DNA repair associated)
- TRIM28 (tripartite motif containing 28)
- MMP28 (matrix metallopeptidase 28)
- SIRPB1 (signal regulatory protein beta 1)
- KIR3DS1 (killer cell immunoglobulin like receptor, three Ig domains and short cytoplasmic tail 1)
- NCF2 (neutrophil cytosolic factor 2)
- CD244 (CD244 molecule)
- TUBA1A (tubulin alpha 1a)
- EGFR (epidermal growth factor receptor)
- CTNNB1 (catenin beta 1)
- IGSF9 (immunoglobulin superfamily member 9)
- DFFB (DNA fragmentation factor subunit beta)
- TRGV3 (T cell receptor gamma variable 3)
- CDK2 (cyclin dependent kinase 2)
- ESR1 (estrogen receptor 1)
- YWHAE (tyrosine 3-monooxygenase/tryptophan 5-monooxygenase activation protein epsilon)
- TARS1 (threonyl-tRNA synthetase 1)
- STAT3 (signal transducer and activator of transcription 3)
- SFN (stratifin)
- SEC24D (SEC24 homolog D, COPII component)
- STAT1 (signal transducer and activator of transcription 1)
- NPTN (neuroplastin)
- RAD23A (RAD23 nucleotide excision repair protein A)
- SIRT1 (sirtuin 1)
- RPS2 (ribosomal protein S2)
- SIRPA (signal regulatory protein alpha)
- SUOX (sulfite oxidase)
- YWHAH (tyrosine 3-monooxygenase/tryptophan 5-monooxygenase activation protein eta)
- MAP2K2 (mitogen-activated protein kinase kinase 2)
- SMAD3 (SMAD family member 3)
- SUMO1 (small ubiquitin like modifier 1)
- RPL24 (ribosomal protein L24)
- PFAS (phosphoribosylformylglycinamidine synthase)
- NUCLEOLIN (nucleolin multifunctional protein)
- MLLT6 (MLLT6, PHD finger containing)
- APP (amyloid beta precursor protein)
